negative regulation of dendrite extension
Canis lupus familiaris, Gene Ontology annotations

Any process that stops, prevents or reduces the frequency, rate or extent of dendrite extension.

Identifier: GO:1903860
Synonyms: down regulation of dendrite extension; down-regulation of dendrite extension; downregulation of dendrite extension; up regulation of dendrite retraction; up-regulation of dendrite retraction
Parent terms: is a negative regulation of cell growth; is a negative regulation of developmental growth; is a regulation of dendrite extension
Regulates: negatively regulates dendrite extension
Aspect: biological process
Evidence codes: IEA electronic annotation

Genes annotated directly (1):
- OSTN (osteocrin): involved in, IEA
